Curated Gene Ontology annotations of one organism
Evidence codes: EXP inferred from experiment; ISS sequence or structural similarity

acetyl-CoA hydrolase activity (molecular function, GO:0003986)
- EAT2 (Ethanol acetyltransferase 2): enables, ISS
- EAT1 (Ethanol acetyltransferase 1): enables, ISS

glucose-6-phosphate dehydrogenase activity (molecular function, GO:0004345)
- ZWF1 (Glucose-6-phosphate 1-dehydrogenase): enables, EXP PMID:38397078

mitochondrion (cellular component, GO:0005739)
- EAT2: located in, ISS
- EAT1: located in, ISS

Organism: Hanseniaspora uvarum
